Organism: Drosophila melanogaster
Source: FlyBase phenotype annotations (phenotypic class, or the anatomical structure affected)

Genes whose perturbation gives this phenotype (3):
- cato (cousin of atonal): cato<536> (increased number) PMID:20346138
- NetA (Netrin-A): NetA<BG02298> (third instar larval stage) PMID:26794680
- stl (stall): stl<2> (embryonic stage) PMID:25953091; stl<4> (embryonic stage) PMID:25953091; stl<3> (embryonic stage) PMID:25953091

Phenotype: abdominal lch1 neuron
Neuron of abdominal lateral monoscolopidial chordotonal organ lch1. Unlike other neurons of the lateral cluster, it fasciculates with branch a of the segmental nerve, rather than joining the intersegmental nerve (Campos-Ortega and Hartenstein, 1997).
Identifier: FBbt:00100024
Synonyms: lch1x neuron; v'ch neuron; v'ch1 neuron
Parent terms: is a larval abdominal segmental nerve neuron; is a larval abdominal nerve sensory neuron; is a larval chordotonal neuron; is a lch1 neuron; is a abdominal sensory neuron
